# kainate selective glutamate receptor activity (GO:0015277)

Organism: Mus musculus
Source: miEAA, GO Annotations indirect mature

microRNAs (31):
- mmu-miR-329-3p
- mmu-miR-26a-5p
- mmu-miR-425-5p
- mmu-miR-466i-5p
- mmu-miR-9-5p
- mmu-miR-148b-3p
- mmu-miR-466o-3p
- mmu-miR-340-5p
- mmu-miR-466q
- mmu-miR-223-3p
- mmu-miR-148a-3p
- mmu-miR-466i-3p
- mmu-miR-466m-3p
- mmu-miR-676-3p
- mmu-miR-100-5p
- mmu-miR-466k
- mmu-miR-324-3p
- mmu-miR-466n-3p
- mmu-miR-152-3p
- mmu-miR-1960
- mmu-miR-466d-5p
- mmu-miR-362-3p
- mmu-miR-3082-3p
- mmu-miR-466l-5p
- mmu-miR-30e-5p
- mmu-miR-99a-5p
- mmu-let-7b-5p
- mmu-miR-677-5p
- mmu-miR-99b-5p
- mmu-miR-466f-3p
- mmu-miR-3969
